Organism: Mus musculus
Source: MSigDB 2026.2.Mm, GO biological process

Members (152):
Eno3 Col6a1 Agxt Ldhb Ddit4 Prkag2 Pck2 Insr Ep300 Mlst8 Prkag1 Gpd1 Ucp2 Srr Rptor Ppara Ins1 Pdhx Mpi Pdhb Mtch2 Ppp2ca Sirt6 Gck Foxk1
Galk1 Tkfc Pfkm Pdp1 Mpc2 Hk1 App Pgam2 Gapdhrt2 Pgk2 Khk Vdac1 Psen1 Slc4a4 Aldob Hkdc1 Gapdhrt Slc16a1 Prkaa2 Ppargc1a Zbtb7a Tpi1 Git1 Eno1 Rasl2-9
Pfkfb3 Aldoa Pdk3 Mpc1 Lipa Dld Galt Zbtb20 Htt Bckdk Hoga1 Cbfa2t3 Gpi1 Ins2 Trp53 Mir1a-2 Trim63 Dlat Hk3 Slc2a6 Ogt Trex1 Prxl2c Slc4a1 Tigar
Gapdhs Htr2a Mtor Fbp1 Fabp1 Pgk1 Ncor1 Ldhc Stat3 Hspa12a Pfkl Uchl1 Sds Pdha1 Pfkfb4 Flcn Gale Eno4 Arnt Pdk4 Myc Gpr87 Yap1 Ldha Hdac4
Eno2 Fkrp Pdk2 Nupr1 Kyat3 Gapdh Src Ran Aldoart2 Mir1a-1 Pfkfb1 Enpp1 Xpo4 Slc25a12 Slc16a3 Pklr Prkaa1 Kyat1 Pdk1 Pfkp Hk2 Il3 Pkm Mlxipl Jmjd8
Bcl2l13 Ifng Eif6 Me3 Aldoc Pfkfb2 Arl2 Pdpr Ier3 Pgam1 Bpgm P2rx7 Tpk1 Mttp Mfsd8 Myog Hif1a Prkaca Actn3 Igf1 Adpgk Sirt4 Ldhal6b Foxk2 Prkag3
Esrrb Pdha2

Set: GOBP_PYRUVATE_METABOLIC_PROCESS
pyruvate metabolic process
Exact source: GO:0006090
